Organism: Homo sapiens
Source: ChEA3 tissue library, muscle
Content: genes co-expressed with the factor in samples of this tissue

Co-expressed genes (300):
EPOR, GATA4, PLEKHA7, BMP7, EZR, JPH3, PAQR6, SLC30A3, LRRC4B, KCNH2, OGDHL, PTH1R, EFNB3, NRTN, PRKCZ, MYBPC3, MGAT3, ADGRB2, CXADR, SMIM10L2B, ADGRL1, CELSR1, BMP5, ERBB2, RP11-415I12.2,
MTUS2, KNDC1, CASKIN1, LRFN1, COL18A1, NAP1L3, HCN4, TBX20, RBPMS2, MACROH2A1, ADCY6, QPRT, SLC22A17, LAPTM4B, GATA6, SOX12, CRIP2, MIR1915HG, PCDHA8, KIF26B, DIPK1B, PFKP, CHKA, SREBF2, GABBR1,
TRIM24, NDRG4, MMP15, CERS4, SEPTIN5, MATCAP1, NINL, DOC2GP, PDE6B, GJA3, B4GALNT3, PCDHAC2, CTNND2, SLC4A3, CIMAP3, TMEM200C, ADCY5, DNAJC6, ZMYM3, STK39, KCNQ1, BAMBI, CYFIP2, PPP1R13B, DLG3,
RNF207, KCNJ5, GAL3ST3, KLF2P1, FHOD3, MYZAP, FXYD6, CACNA1G, PCDHAC1, CACNA2D2, BRSK1, SMO, BCAM, DPY19L2, TLE6, RNASEH1P1, ST6GAL1, ELFN1, TSPYL3, CACNB2, ZC4H2, HRH2, ARID3A, PKP2, FRMD5,
SAMTOR, ICA1, DNAJC5G, SPHKAP, HEPH, SMIM1, PRR36, STARD4, COL4A6, KCNMB4, MARCHF11, NEBL, MPP2, LRATD2, LMO4, LRRC10, SIPA1L2, OBSL1, SPSB4, NOL4L, MYL7, AKIRIN1, COL4A5, TMEM179, SHC2,
XPR1, DENND5A, KCNC3, MAGEF1, RP11-350D17.3, CCNJL, C1orf226, ISOC1, CCDC8, IGSF3, ISYNA1, NAA40, MDK, PLCXD3, MACROH2A2, GLCCI1, CPVL, KRABD3, PLD3, SMAD6, EPHA7, TNNI3K, ATP11A, POPDC2, TNNI3,
CACFD1, OSBP2, MYL4, PAM, ADAM23, MAN1C1, FBH1, HSPB7, SORBS2, VGLL4, TNNT2, CACNA1C, CLGN, SMIM10L2A, USP11, GATA5, OR2H2, SH3GL3, PHC1, S1PR1, SALL2, LGR4, DPYSL4, MMP23B, EHD4,
SLC27A6, RHOT2, CIB2, CNOT11, PLEKHG4B, TBX10, SIX5, CSRP2, EPHB3, MAPK4, FGFR2, LLGL2, LINGO1, AKAP8L, FAM131C, WDR6, JUP, ASPG, RYR2, MARK1, WEE1, CDH2, EXTL3, PYGB, PCDHB2,
CXXC4, ZCCHC3, NISCH, CACHD1, TUB, FGF12, SYNGAP1, DHRS13, CDC42BPG, BIK, INTS6L, PCDHA2, IGF2BP1, TEAD3, GRIP1, TMEM178A, SYN1, DPY19L2P1, CYTH2, TDRP, EMILIN2, TUSC3, FAM222A, TRMU, TANC1,
GCK, PCDH20, ENTPD4, PCDHA12, RIMKLA, CHMP4C, VSTM2L, CMTM4, NLGN3, PHF21B, CBX4, DDR1, MATCAP2, KLHDC8B, NPTXR, ZNF467, MYL9, PLXNA4, VANGL2, SYNDIG1, ARID1A, PAK4, LKAAEAR1, COQ8B, GPRIN3,
RP11-1348G14.6, FBN2, ATP1A1, CHRM2, RP11-554D14.2, MAPKBP1, EIF4HP2, BEX4, PNKD, TESC, PALM2AKAP2, LDHB, RBM20, CCDC183, EPN3, CUX2, CABIN1, TGIF2, NAALAD2, FIGNL2, ST6GALNAC3, LAMA5, SNAP91, CENPVL3, MAPK8IP3,
PNMA3, PARD6G, SYT9, HACD1, DCAF7, AL034550.1, EHD3, DSP, RBPMS, GIPR, TMC6, CGNL1, ZSCAN1, ITM2C, NKX2-5, FBXL7, PLN, RHBDL1, SLC16A12, SSPOP, KCNN2, COL9A1, ADAM11, GOLIM4, DMWD

Transcription factor: HAND2 (heart and neural crest derivatives expressed 2)
